positive regulation of phosphate metabolic process
Canis lupus familiaris, Gene Ontology annotations

Any process that activates or increases the frequency, rate or extent of the chemical reactions and pathways involving phosphates.

Identifier: GO:0045937
Synonyms: positive regulation of phosphate metabolism; up regulation of phosphate metabolic process; up-regulation of phosphate metabolic process; upregulation of phosphate metabolic process
Parent terms: is a positive regulation of metabolic process
Regulates: positively regulates phosphate-containing compound metabolic process
Child terms with annotated genes: positive regulation of dephosphorylation (1); positive regulation of phosphorylation (22)
Aspect: biological process
Evidence codes: IEA electronic annotation

Genes annotated directly (1):
- SRC (SRC proto-oncogene, non-receptor tyrosine kinase): involved in, IEA

Further genes annotated to more specific terms (23):
BTBD10, DHX34, DSCAM, DSTYK, EGF, EGFR, EREG, FGF1, GLMN, IGBP1, KCTD20, LEP, MAPK14, MIF, PDGFB, RAC1, RAPGEF2, RHOA, RIPK1, THBS1, THPO, VEGFA, WEE2
